ZBTB2 (zinc finger and BTB domain containing 2)
Homo sapiens, ChEA3 tissue library, lymphatic

Content: genes co-expressed with the factor in samples of this tissue

Co-expressed genes (300):
IKZF5, SMNDC1, TGDS, RBL2, USP21, KLHL32, RASGRP1, RMP64, CD3E, RASSF5, LCK, UBQLN2, HMGN4, PPP1R11, TRAT1, VEZF1, NFYA, PARP11, SYNRG, PRKCQ, WIPF1, WDR53, GMCL1, PPP2R5C, ZNF384,
C10orf88, CYFIP2, MIS12, BRPF1, MKRN2, RAB8B, E2F3P1, TRAV12-2, ZSCAN25, TRAV8-6, SACM1L, NAA16, TRAV13-2, CGGBP1, RAB39B, JADE1, METAP1, DR1, TRMO, PRKCH, C5orf58, ITPRIPL1, CRY1, MMGT1, RP3-468K18.6,
TRAV5, ZNF815P, ITK, TRAV22, MAPRE2, AKR1D1P1, UBXN4, CDC14A, C18ORF21, RAB2B, CEP135, WBP11, CCDC97, ZNF655, TRGC2, KANSL2, LCP2, SAMD3, RP11-402J7.2, SEC31B, RPIA, CCT6A2P, ZNF317, PTPRC, CEP120,
SH3KBP1, CRLF3, STAT5A, ALG6, TRIM14, ASLP1, VILL, AC093162.5, TSHZ1, NFATC2, ATF2, RP11-1094M14.8, EOMES, BIRC3, TDP2, CTDSP2, TRAV26-1, GPR174, PYGO2, GTF2B, CNOT8, ZAP70, RP11-411B6.6, CERKL, POLR2M,
RELA, NUP62, INPP4A, IFT88, PYHIN1, KLRG1, FGFR1OP2, BRD2, CNPY4, RP11-686D22.10, PIP4K2A, SLAIN2, VPS39, TENT4B, CD247, KANSL3, ZFP3, RCHY1, THAP2, TOX, RNF125, PRPF38B, RP11-438J1.1, TRAF1, SF3A1,
ZKSCAN5, SH2D2A, SERTAD2, BUD13, CASP2, PPM1B, AKAP5, POLG2, PTPN4, UBL7, RAB28, DENND2D, CD84, RP11-213G2.3, SRSF3, TRERF1, TNFRSF9, M6PR, BTG3, ZNF890P, GFI1, ZBED10P, SAMTOR, ZNF548, GPRIN3,
ABITRAM, INSL3, ITGA4, TRAF3IP3, PTPN22, RASA2, WDR48, PLA2G6, STK38, DCAF17, GPR25, ARHGEF3, ZMYM6, TMEM167B, SIRPG, SLC7A6, PDE4D, PINX1, TCP11L1, ACRBP, IL23A, NLRC3, HEATR9, NR2C1, IKZF1,
GPBP1L1, DGKA, THEMIS, CPSF7, RIC8B, TAF7, TAF3, FBXO34, VCPKMT, BICRAL, BMI1, CYLD, SPOCK2, PRPF38A, HMGA1P2, ZNF211, SMARCAL1, IL27RA, HSF5, VAMP1, GPR171, SLC5A5, ARHGEF6, CCSER2, ZNF92,
NECAP1, IRAK4, RBM23, HENMT1, MICB, MTBP, RFFL, TRIM62, CELF2, ABC13-47488600E17.1, DCT, BRD7, DNAI3, TLK1, CDC42SE1, CCDC28A, CASP8, STX8, COLGALT2, ATXN7, DCAF4L1, ZNF24, CEP85L, KDM2A, GATA3,
DNAAF2, KLRC3, CTC-493P15.2, RBMXL1, TDRD12, ZNF284, WDR59, QRICH1, FNBP4, SARAF, SAXO4, IL1A, EVI2A, PHF19, DBF4, RP11-327P2.7, ZNF574, ZNF558, MCM6, RNF43, CASS4, IFI16, CD96, SKAP1, JAK3,
ATF1, SIAH3, RP1-37M3.8, COPS5, USP36, OSBPL7, MAPRE1, HIVEP2, GAREM2, RAD21, ALG13, TRAV4, KAT6B, SH3GLB1, TMPPE, SMTNL1, NUB1, TRBC1, RSBN1, ZNF432, WRAP53, SLFN5, ERCC3, TC2N, SYTL3,
EMSY, SIRT1, CDKN1B, RBM14, STAU2, SLC18A1, DCAF5, CD3D, MED30, RUNX3, STK26, DDX5, GIMAP7, USPL1, PHF11, DSTNP1, EML4, TPM3, IGSF9B, CD7, ZNF292, PTGES3P2, JARID2, PRR3, KLRC4
